regulation of mRNA stability
Arabidopsis thaliana, Gene Ontology annotations

Any process that modulates the propensity of mRNA molecules to degradation. Includes processes that both stabilize and destabilize mRNAs.

Identifier: GO:0043488
Parent terms: is a regulation of RNA stability; is a regulation of mRNA catabolic process
Child terms with annotated genes: regulation of mRNA stability involved in response to stress (1); regulation of mitochondrial mRNA stability (2); mRNA stabilization (14); mRNA destabilization (53); regulation of nuclear-transcribed mRNA catabolic process, deadenylation-dependent decay (1)
Aspect: biological process
Evidence codes: IBA biological aspect of ancestor; IEA electronic annotation; IMP mutant phenotype

Genes annotated directly (3):
- AT2G24350 (RNA binding (RRM/RBD/RNP motifs) family protein): involved in, IEA
- AT3G12640 (RNA binding (RRM/RBD/RNP motifs) family protein): involved in, IEA; IBA
- PrfB3 (peptide chain release factor): acts upstream of or within, IMP PMID:21771930 | involved in, IBA

Further genes annotated to more specific terms (65):
AT1G02080 AT1G06450 AT1G06710 AT1G07705 AT1G15920 AT1G27820 AT1G27890 AT1G31500 AT1G61470 AT1G74870 AT1G77680 AT1G79090 AT1G80780 AT2G17975 AT2G18940 AT2G32070 AT2G45620 AT3G22270 AT3G44240 AT3G45630 AT3G45760 AT4G14990 AT4G30900 AT5G10960 AT5G12980
AT5G60170 AT5G62910 ATCTH CAF1a CAF1b CP29 DCL1 DCP1 DCP2 ECT1 ECT10 ECT2 ECT3 ECT4 ECT5 ECT8 emb1644 EMB2816 HEN1 HESO1 HYL1 LARP1a LSM1A LSM1B LSM2
LSM3A LSM3B LSM6A LSM6B MRL1 NRPD1A PAB2 PAB5 PUM5 RAP RDR2 SAD1 UBA1A UBA2A VIP2
